Organism: Gallus gallus
Source: Gene Ontology annotations
Aspect: biological process
Evidence codes: IEA electronic annotation

Genes annotated directly (2):
- GPAM (glycerol-3-phosphate acyltransferase, mitochondrial): involved in, IEA
- PGS1 (phosphatidylglycerophosphate synthase 1): involved in, IEA

Further genes annotated to more specific terms (3):
- CRLS1 (cardiolipin synthase 1)
- PTPMT1 (protein tyrosine phosphatase, mitochondrial 1)
- TAMM41 (TAM41 mitochondrial translocator assembly and maintenance homolog)

GO term: phosphatidylglycerol biosynthetic process
The chemical reactions and pathways resulting in the formation of phosphatidylglycerols, any of a class of phospholipids in which the phosphatidyl group is esterified to the hydroxyl group of glycerol.
Identifier: GO:0006655
Synonyms: phosphatidylglycerol anabolism; phosphatidylglycerol biosynthesis; phosphatidylglycerol formation; phosphatidylglycerol synthesis
Parent terms: is a phosphatidylglycerol metabolic process; is a glycerophospholipid biosynthetic process
Child terms with annotated genes: cardiolipin biosynthetic process (4)
